fungiform papilla morphogenesis (GO:0061197)
Mus musculus, miEAA, GO Annotations indirect mature

microRNAs (40):
mmu-miR-1187, mmu-miR-126a-5p, mmu-miR-17-5p, mmu-miR-1912-3p, mmu-miR-1928, mmu-miR-210-3p, mmu-miR-221-3p, mmu-miR-222-3p, mmu-miR-297a-5p, mmu-miR-297b-5p, mmu-miR-297c-5p, mmu-miR-3082-5p, mmu-miR-30a-5p, mmu-miR-30b-5p, mmu-miR-30c-5p, mmu-miR-30d-5p, mmu-miR-30e-5p, mmu-miR-329-3p, mmu-miR-344d-3p, mmu-miR-344e-3p, mmu-miR-362-3p, mmu-miR-384-5p, mmu-miR-410-3p, mmu-miR-425-5p, mmu-miR-466a-5p,
mmu-miR-466d-5p, mmu-miR-466e-5p, mmu-miR-466i-3p, mmu-miR-466i-5p, mmu-miR-466k, mmu-miR-466l-5p, mmu-miR-466p-5p, mmu-miR-540-3p, mmu-miR-543-3p, mmu-miR-665-3p, mmu-miR-669a-3-3p, mmu-miR-669a-3p, mmu-miR-669o-3p, mmu-miR-694, mmu-miR-759
